autosomal dominant nocturnal frontal lobe epilepsy 4
Mus musculus, Alliance of Genome Resources disease annotations

An autosomal dominant nocturnal frontal lobe epilepsy that has material basis in heterozygous mutation in the CHRNA2 gene on chromosome 8p21.

Identifier: DOID:0060685
Synonyms: autosomal dominant nocturnal frontal lobe epilepsy type 4; benign familial infantile convulsions 6; benign familial infantile seizures 6; BFIC6; BFIS6; CHRNA2-RELATED DISORDER
Parent terms: is a benign familial infantile epilepsy; is a autosomal dominant nocturnal frontal lobe epilepsy; is a Somnambulism
Evidence codes: IEA electronic annotation

Associated genes (1):
- Chrna2 (cholinergic receptor nicotinic alpha 2 subunit): implicated via orthology, IEA based on CHRNA2 (Hsa)
